microRNA: dre-mir-144
Species: Danio rerio
Database: miRecords validated targets

Validated targets (1):
- klf1 (KLF transcription factor 1): PMID 18941117
